MEIS1A:HOXA9
Homo sapiens, Harmonizome dataset MotifMap Predicted Transcription Factor Targets

Set type: transcription factor
Association: target gene-transcription factor associations predicted using known transcription factor binding site motifs
Measurement: association by computational motif search

Genes (14):
MIR615, ZBTB18, TLE4, TFAP2A, FZD8, DCAKD, NRP1, TTC12, CAMK2N1, CHD3, PAX9, EFNA5, SGK3, SMCHD1
